regulation of immune system process
Xenopus tropicalis, Gene Ontology annotations

Any process that modulates the frequency, rate, or extent of an immune system process.

Identifier: GO:0002682
Parent terms: is a regulation of biological process
Regulates: regulates immune system process
Child terms with annotated genes: negative regulation of immune system process (59); positive regulation of immune system process (310); regulation of leukocyte migration (20); regulation of leukocyte activation (92); regulation of immune effector process (46); regulation of immune response (351); regulation of activation-induced cell death of T cells (1); regulation of hemopoiesis (27)
Aspect: biological process
Further genes annotated only to more specific terms: 438
Evidence codes: IBA biological aspect of ancestor; IEA electronic annotation

Genes annotated directly: acts upstream of or within, IEA (5):
dusp10 dnaja3 MGC75872 rab7b tlr3

Genes annotated directly: involved in, IBA (15):
- ggt1 (gamma-glutamyltransferase 1)
- LOC100493516 (zinc finger protein 585A-like)
- LOC101730425 (gastrula zinc finger protein XlCGF8.2DB-like)
- LOC101731177 (zinc finger protein OZF)
- LOC101733652 (oocyte zinc finger protein XlCOF7.1)
- LOC105945500 (gastrula zinc finger protein xFG20-1-like)
- LOC116407567
- LOC116411532
- maz (MYC associated zinc finger protein)
- patz1 (POZ/BTB and AT hook containing zinc finger 1)
- XB5772961 (Gastrula zinc finger protein XlCGF53.1)
- zbtb26 (zinc finger and BTB domain containing 26)
- zbtb41 (zinc finger and BTB domain containing 41)
- zbtb48 (zinc finger and BTB domain containing 48)
- znf33b (zinc finger protein 33B)
